nucleoside catabolic process
Danio rerio, Gene Ontology annotations

The chemical reactions and pathways resulting in the breakdown of any one of a family of organic molecules consisting of a purine or pyrimidine base covalently bonded to a sugar ribose (a ribonucleoside) or deoxyribose (a deoxyribonucleoside).

Identifier: GO:0009164
Synonyms: nucleoside breakdown; nucleoside catabolism; nucleoside degradation
Parent terms: is a nucleoside metabolic process; is a nucleobase-containing small molecule catabolic process; is a glycosyl compound catabolic process
Child terms with annotated genes: purine nucleoside catabolic process (5); ribonucleoside catabolic process (6); 2'-deoxyribonucleoside catabolic process (2); pyrimidine nucleoside catabolic process (2)
Aspect: biological process
Evidence codes: IEA electronic annotation

Genes annotated directly (1):
- upp1 (uridine phosphorylase 1): involved in, IEA

Further genes annotated to more specific terms (6):
- ada (adenosine deaminase)
- ada2a (adenosine deaminase 2a)
- ada2b (adenosine deaminase 2b)
- cdaa (cytidine deaminase a)
- mapda (N6-Methyl-AMP deaminase)
- pnp6 (purine nucleoside phosphorylase 6)
